AMP-activated protein kinase activity
Schizosaccharomyces pombe, Gene Ontology annotations

Catalysis of the reaction: ATP + a protein = ADP + a phosphoprotein. This reaction requires the presence of AMP.

Identifier: GO:0004679
Synonyms: 5'-AMP-activated protein kinase activity; protein kinase A activity
Parent terms: is a protein serine/threonine kinase activity
Aspect: molecular function
Evidence codes: IDA direct assay

Complexes and other annotated entities (1):
- AMPK complex: enables, IDA PMID:25639242
